autosomal dominant intellectual developmental disorder 50
Homo sapiens, Rat Genome Database disease ontology annotations

An autosomal dominant intellectual developmental disorder that has material basis in heterozygous mutation in the NAA15 gene on chromosome 4q31.

Identifier: DOID:0080233
Synonyms: autosomal dominant intellectual developmental disorder-50 with behavioral abnormalities; autosomal dominant mental retardation 50; INTELLECTUAL DISABILITY, AUTOSOMAL DOMINANT 50; MRD50; NAA15-RELATED DISORDER
Parent terms: is a autosomal dominant intellectual developmental disorder
Evidence codes: IAGP association of genotype and phenotype

Genes annotated directly (1):
- NAA15 (N-alpha-acetyltransferase 15, NatA auxiliary subunit): IAGP from ClinVar; IAGP from OMIM; IAGP from ClinVar PMID:23665959; 2 more
